# NME4

Organism: Homo sapiens
Source: Harmonizome dataset Pathway Commons Protein-Protein Interactions
Set type: interacting protein
Association: protein-protein associations from low-throughput or high-throughput protein-protein interaction data
Measurement: association by data aggregation

NME/NM23 nucleoside diphosphate kinase 4. The nucleoside diphosphate (NDP) kinases (EC 2.7.4.6) are ubiquitous enzymes that catalyze transfer of gamma-phosphates, via a phosphohistidine intermediate, between nucleoside and dioxynucleoside tri- and diphosphates. The enzymes are products of the nm23 gene family, which includes NME4 (Milon et al., 1997 [PubMed 9099850]).[supplied by OMIM, May 2008] (NCBI Entrez Gene Database, 4833)

Genes (395):
A1CF, AARS2, AASS, ABCB7, ACAD9, ACADVL, ACOT9, AFG3L2, AGK, AIFM1, ALDH18A1, ALDH1B1, ALDH1L2, ALDH2, ALYREF, AP2M1, ATAD3A, ATAD3B, ATP5F1A, ATP5F1B, ATP5F1C, ATP5MG, ATP5PB, ATP5PD, BMI1,
C19orf53, C1QBP, CCT3, CCT4, CCT5, CCT8, CEP55, CHCHD1, CIRBP, CLPX, COQ8A, COX4I1, CPSF1, CPT2, CRYZ, CSDE1, CWF19L1, DAP3, DAZAP1, DBT, DDX1, DDX17, DDX28, DDX3X, DDX3Y,
DDX5, DECR1, DHRS2, DHX15, DHX30, DHX37, DHX9, DLD, DNAJA3, DUS3L, ECH1, ECI1, EEF1A1, EEF1A1P5, EEF1A2, EHHADH, EIF2B1, EIF2B2, EIF2B3, EIF2B4, EIF2B5, EIF2S3, EIPR1, ELAVL1, ERAL1,
ERI1, ERLIN2, ETFA, EXOSC4, EXOSC6, FARS2, FASTKD1, FASTKD2, FBL, FLAD1, FUBP1, FUBP3, FUS, G3BP1, G3BP2, GADD45GIP1, GEMIN2, GEMIN5, GLDC, GLUD1, GOLGA2, GRPEL1, GRSF1, GTPBP10, HADHA,
HARS2, HDHD5, HK1, HNRNPA0, HNRNPA1, HNRNPA2B1, HNRNPA3, HNRNPAB, HNRNPD, HNRNPDL, HNRNPR, HNRNPU, HSD17B10, HSDL2, HSPA1B, HSPA1L, HSPA5, HSPA8, HSPA9, HSPD1, HTT, IGF2BP1, IGF2BP2, IGF2BP3, ILF2,
ILF3, IMMT, IRF3, ISCA1, ISY1, KARS1, KCTD9, KHDRBS1, KHSRP, LETM1, LIN28B, LONP1, LRPPRC, LSM1, LSM2, LSM3, LSM4, LSM6, LSM7, MAD1L1, MALSU1, MCAT, MCCC2, MCU, ME2,
METTL17, MMAB, MMUT, MOV10, MRM1, MRM3, MRPL1, MRPL10, MRPL11, MRPL12, MRPL13, MRPL14, MRPL15, MRPL16, MRPL17, MRPL18, MRPL19, MRPL2, MRPL20, MRPL21, MRPL22, MRPL24, MRPL27, MRPL28, MRPL3,
MRPL32, MRPL37, MRPL39, MRPL4, MRPL40, MRPL41, MRPL43, MRPL44, MRPL46, MRPL47, MRPL48, MRPL49, MRPL50, MRPL51, MRPL54, MRPL55, MRPL58, MRPL9, MRPS10, MRPS11, MRPS14, MRPS15, MRPS16, MRPS17, MRPS18A,
MRPS18B, MRPS2, MRPS21, MRPS22, MRPS23, MRPS24, MRPS25, MRPS26, MRPS27, MRPS28, MRPS30, MRPS31, MRPS34, MRPS35, MRPS5, MRPS6, MRPS7, MRPS9, MRRF, MSI2, MTG1, MTIF2, MTPAP, MTRES1, MYL6,
MYL6B, NAA38, NDUFA13, NDUFA9, NDUFAF3, NDUFS1, NDUFS2, NDUFS3, NDUFS8, NDUFV1, NGRN, NIPSNAP1, NME1, NME2, NOA1, NONO, NSUN4, NUCLEOLIN, NXF1, OAT, OXA1L, PABPN1, PARS2, PAXIP1, PCCB,
PDK3, PECR, PFKP, PGAM5, PHB1, PHB2, PMPCA, PMPCB, PNPT1, POLD1, POLDIP2, POLR2E, POLR3A, POLR3C, POLRMT, PRDX4, PRDX5, PRORP, PSPC1, PTBP1, PTCD1, PTCD3, PUS1, PUSL1, PYCR2,
QKI, RARS2, RBFA, RBMX, RCC1L, RPL17, RPL22, RPL23, RPL23A, RPL24, RPL26, RPL26L1, RPL27A, RPL31, RPL35, RPL38, RPL8, RPS10, RPS11, RPS14, RPS15A, RPS23, RPS24, RPS26, RPS3,
RPS4X, RPS4Y2, RPS6, RPS7, RPS9, RPUSD3, RPUSD4, RTCA, RTCB, RTRAF, RUVBL1, SARS2, SDHA, SF1, SF3B1, SF3B2, SFPQ, SFXN1, SHMT2, SLC25A1, SLC25A10, SLC25A11, SLC25A12, SLC25A13, SLC25A18,
SLC25A3, SLC25A4, SLC25A5, SLC25A6, SLIRP, SNRPD1, SNRPD3, SOCS3, SRP14, SRP9, SSB, SSBP1, STOML2, STRAP, SUCLA2, SUPV3L1, SUV39H2, SYNCRIP, SYNE1, TARS2, TCP1, TEFM, TERF2, TFAM, TFB1M,
TFG, THNSL1, TIA1, TIAL1, TIMM21, TMEM109, TMLHE, TOP1, TRAF6, TRIM25, TRIP13, TRMT10C, TRMT6, TRMT61A, TRUB2, TSGA10, TSLIG2, TSLIG3A, TSLIG3B, TUBA1A, TUBA1C, TUBB, TUFM, TWNK, UBC,
UPF1, UQCRC1, UQCRC2, UQCRFS1, VARS2, VAT1, VDAC1, VDAC3, VPS51, VPS52, VPS53, WRNIP1, XPO5, XRCC5, XRCC6, YARS2, YBX1, YBX3, YME1L1, ZC3HAV1

Link: http://www.ncbi.nlm.nih.gov/gene/4833
